# cytoplasmic exosome (RNase complex) (GO:0000177)

Organism: Caenorhabditis elegans
Source: WormEnrichr library GO Cellular Component AutoRIF
Set type: genes linked to the term through PubMed papers that mention both

Genes (12):
atf-6, dcap-1, disl-2, egl-20, exos-3, fre-1, pek-1, ral-1, smg-1, smg-4, smg-6, vha-5
